dendritic cell migration
Homo sapiens, Gene Ontology annotations

The movement of a dendritic cell within or between different tissues and organs of the body.

Identifier: GO:0036336
Parent terms: is a mononuclear cell migration
Child terms with annotated genes: dendritic cell chemotaxis (16)
Aspect: biological process
Evidence codes: IDA direct assay; IEA electronic annotation; ISS sequence or structural similarity

Genes annotated directly (5):
- ALOX5 (arachidonate 5-lipoxygenase): involved in, ISS; IEA
- ASB2 (ankyrin repeat and SOCS box containing 2): involved in, ISS
- CD209 (CD209 molecule): involved in, IDA PMID:11017109
- EPS8 (EGFR pathway substrate 8, signaling adaptor): involved in, ISS; IEA
- ICAM2 (intercellular adhesion molecule 2): involved in, IDA PMID:11017109

Further genes annotated to more specific terms (16):
CCL19, CCL21, CCL5, CCR1, CCR2, CCR5, CCR6, CCR7, CXCR1, CXCR2, CXCR4, GPR183, HMGB1, PIK3CG, TRPM2, TRPM4
